Organism: Candida dubliniensis CD36
Source: Gene Ontology annotations
Aspect: molecular function
Evidence codes: IEA electronic annotation

Genes annotated directly (1):
- CD36_28840 (uncharacterized protein): enables, IEA

GO term: membrane protein dislocase activity
The activity of removing a protein from a membrane, by binding to a transmembrane helical fragment of a tail-anchored protein and releasing it from the the hydrophobic region of one or both lipid bilayers. The reaction is driven by ATP hydrolysis.
Identifier: GO:0140567
Parent terms: is a protein carrier activity; is a ATP-dependent activity
